Leptomonas seymouri: curated Gene Ontology annotations
Source: UniProt-GOA
Evidence codes: ISS sequence or structural similarity

GTPase activity (molecular function, GO:0003924)
- P10489 (Tubulin alpha chain): enables, ISS
